Weight decreased
Homo sapiens, Enrichr library DisGeNET

Set type: genes associated with a disease
Resource: https://www.disgenet.org

Genes (160):
ATRX, BTNL2, GATA2, PALB2, AMPD2, GJA1, BIRC3, CDH23, SLC11A1, IL10, SOD1, RPS6KA3, ATG7, MLH1, RAB33B, ADIPOQ, HLA-DPB1, EIF2AK3, CDC73, SDHA, B3GALT6, JAK2, POMC, FH, SAMD9,
ZFP57, PRNP, ATP6V1E1, EDN3, INS, RET, IGF2, ASPNAT, GHSR, CCND1, KDSR, NFIX, CTLA4, KRT1, ECE1, HLA-DQB1, AVP, CASK, BCL2, GPR35, PRTN3, CACNA1S, PLAGL1, MED12, TTR,
SDHAF2, PALLD, PIK3R1, BCL6, TP53, PEX5, GCK, KCNJ18, SDHC, SNCA, PTPN22, ALPK1, ATM, B3GLCT, DCTN1, IFNA2, GDNF, SEMA3C, IFIH1, MALT1, ABCC8, IGH, EDNRB, MSH2, DAXX,
IL4, LTF, KRT10, TGFBR2, IGF1R, CDKN2A, MAX, SPRTN, SDHD, HLA-DRB1, NPY, KCNJ11, LARP7, ANKLE2, IGF1, IKZF1, NME1, GABRA3, ATP7B, KRAS, SLC9A6, TSC22D3, SDHB, SEMA3D, SMAD4,
TMEM127, CYP24A1, OXT, HLA-B, MLH3, TET2, BCL10, AK2, EPO, CRH, CLN6, NRTN, ADORA2A, MST1, HYMAI, BRCA1, KIF1B, GJB3, FAN1, PMS1, FOXP1, GATA4, MSH6, JPH3, PDX1,
RIN2, VHL, RHBDF2, TCF4, PIK3CA, CDC45, MLX, HLCS, CPAP, GALT, MCM9, CKAP2L, GJB4, IL12B, KDM6A, PEX19, EPCAM, TBL1XR1, STAT3, BRCA2, PMS2, COL2A1, MAPT, MPL, GBA1,
YY1AP1, LIF, B2M, CD14, LEP, TSHR, ATG5, DPP6, MDH2, PCLO
